Organism: Homo sapiens
Source: Enrichr library Rare Diseases GeneRIF ARCHS4 Predictions
Set type: genes associated with a disease
Resource: https://www.ncbi.nlm.nih.gov/gene/about-generif

Genes (200):
ACSL6, ADAM11, ADCY1, ADGRB2, ADGRL1, AGAP1, AGAP2, AJM1, AK5, ANKS1B, AP3B2, APBA1, APBB1, APLP1, ARHGEF4, ARNT2, ASPNAT, ATCAY, ATP1A3, ATP2B2, ATP2B3, B3GAT1, BRSK1, BRSK2, BSN,
CA11, CABP1, CACNA1B, CADM3, CALM1, CALM3, CALY, CAMK2A, CAMK2B, CAMK2N1, CASKIN1, CCK, CDK5R2, CELF3, CELF5, CEND1, CHD5, CHN1, CHRM1, CLIP3, CNKSR2, CNTNAP1, CPLX1, CPLX2, CREG2,
DIRAS1, DIRAS2, DLG4, DLGAP1, DNAJC6, DNM1, DOC2A, DOCK3, DPP6, ELAVL3, ENO2, EPB41L1, FAIM2, FAM131A, FAM131B, FAM163B, FBXL16, FRRS1L, GABBR1, GABBR2, GABRA1, GABRD, GALNT17, GDI1, GDPGP1,
GNAO1, GPM6A, GRIN1, GRIN2A, HCN2, HPCA, HPCAL4, HRH3, IDS, IQSEC3, JPH3, JPH4, KCNA1, KCNA2, KCNC1, KCNC2, KCNH3, KCNJ4, KCNJ9, KCNQ2, KCNT1, KIAA0513, KIF1A, KIF3C, KIF5A,
LGI3, LMTK3, LYNX1, MAP1A, MAPK8IP1, MAPK8IP2, MAPRE3, MAPT, MAST1, MGAT5B, MTURN, NAPB, NCAM1, NCDN, NCS1, NDRG4, NFASC, NGEF, NMNAT2, NPTXR, NRXN2, NSG2, NYAP1, OLFM1, PACSIN1,
PALM, PDZD4, PEX5L, PHF24, PHYHIP, PIANP, PNMA8A, PNMA8B, PPFIA3, PPP2R2C, PREPL, PRKAR1B, PRRT1, PSD, PTPN5, RAB3A, RAB6B, RAPGEF4, RASGRF1, RBFOX1, RBFOX3, REEP2, RIMS3, RP5-1187M17.10, RPH3A,
RUNDC3A, SCAMP5, SCN2A, SCN2B, SCN3B, SEPTIN3, SEPTIN5, SEZ6L2, SHC3, SLC12A5, SLC17A7, SLC1A2, SLC22A17, SLC6A17, SLC8A2, SNAP25, SNAP91, SNCB, SNPH, SPTBN4, SRCIN1, ST8SIA3, STMN3, STX1A, STX1B,
STXBP1, SULT4A1, SV2A, SV2B, SYN1, SYN2, SYNGR1, SYNPR, SYP, SYT1, SYT11, TMEM130, TMEM151B, TMEM59L, TMOD2, TPPP, TRIM41, TSPAN7, TTC9B, TUBB4A, UNC13A, UNC5A, VAMP2, VSNL1, YWHAH

Set: Torticollis familial
